Organism: Homo sapiens
Source: GenCC gene-disease validity submissions

Genes (1):
- VCP (valosin containing protein): supportive (autosomal dominant, Orphanet) PMID:22991237

Disease: spastic paraplegia-Paget disease of bone syndrome
Identifier: MONDO:0018005
